Organism: Homo sapiens
Source: ChEA3 tissue library, hematopoietic
Content: genes co-expressed with the factor in samples of this tissue

Co-expressed genes (300):
BARX1, DLX5, HOXA13, ZIC2, SP9, RET, KCNQ3, HMX3, UQCRFS1P2, EEF1A1P5, PPP1R27, ASS1, CTD-3074O7.7, HMX2, LGR4, FLRT1, ANXA4, FIBCD1, FOXA1, DLX1, WNT6, HS6ST2, CHST4, NTSR1, PRELID2P1,
ADGRL2, OR1F1, SDC2, EPB41L3, RPL41P2, RNASEH1P1, NEUROG3, DUSP5P1, HCN2, AHRR, EPOP, CYP4F34P, KIRREL2, RP11-201K10.3, RP11-350O14.18, PLPPR3, HOXC4, ALDH1L2, SLC7A2, NKX2-2, TSKS, TFAP2A, HINT2P1, PSAT1, RP11-344E13.1,
TBX20, GJA3, WNT7B, NKD2, SATB2, PTPRN2, TOMM20, APOC2, WBP1LP2, KCNN2, RP11-506K19.1, RP11-108F13.2, GLO1, UBL4B, XPOT, DLX4, RP11-415I12.2, EEF2, CD70, PRELID1P3, NDFIP2, PDLIM1, ELOVL2, XAGE1B, BMI1,
SHOX2, MYO6, VARS1, MRPL50P2, WNT10B, ZBTB33, PABPC1, ASPNAT, SYT4, UBE2SP1, IRX3, JPH2, PCDHB10, ABCD2, PCDHA11, CSPG4P13, ABHD17AP6, POPDC3, CACNA2D4, RP11-578F21.10, CACNG7, KIF5C, AC090774.2, NLN, UNC5C,
UNC5A, KIF21A, CPE, CDKN2C, PCDHA1, FCAMR, LAMP5, EIF4A1, CTB-63M22.1, CBX8, CT62, RTL3, LPCAT1, PRDM13, NDUFB10P2, NKAIN1, SSTR1, ZNF536, CAMSAP2, FARSBP1, RP11-641D5.1, HOXC5, HOXC8, TP73, NXF3,
TMEM198, DNAH8, KIF26B, CTD-2530H12.5, ADAMTS9, BOP1, TNPO1, DDN, PRSS12, CH507-9B2.4, GAL, AP1S1, PTGES3, IPO7, RIMS4, RCOR2, ADGRA2, IBSP, CAMSAP3, TBX3, LRRC4B, VDAC2P1, PHACTR3, GDF1, RPP25,
PTCH2, DPT, CCND1, MEPE, AK2, RP11-548K12.10, DUTP3, NRCAM, DMP1, STXBP5L, PCDHB4, RPS23P8, RP11-326I11.1, RPL7L1, RPL4, RPL13AP5, DDC, AR, SHMT2, UBA2, ITGAL, SNAP91, PHF21B, PHYHIPL, GRIN1,
KNOP1P1, RPS2, RP11-269M20.2, PPM1E, CAMKV, SMC4, ST13P2, RP11-805F19.4, MARCHF11, CH17-140K24.5, RP5-1173P7.1, RGS5, SHC3, CYC1, RP11-689E3.2, OR5AK4P, PODXL2, AC104058.1, HRH3, PGAM1, MARK1, SMOC2, PLPPR5, ELAVL4, HS3ST5,
RPL6, SEZ6L2, GPRIN1, PCDHB6, MAB21L1, ADAMTS19, RP11-611O2.6, SNX18P7, AP001342.1, PCDHA8, SNAP25, NACAD, SYNPO2, H4C12, KLHL4, IGF2R, STMN2, NEFL, CNTFR, HAND2, TRIM67, PHB2, GOLGA8N, MYADML2, SNRPGP2,
MTUS1, CEBPA, MAP1B, SLCO1C1, PDCD2, OR6L2P, AC234582.2, GJD3, KLK4, CDK5R2, PHOX2A, INSM2, DACH1, MAP2, VAX2, TMEM255A, CADM1, RP11-59K5.1, MEX3A, CPLX2, SHISA7, INA, TH, MYCN, FAM163B,
CEND1, CTC-830E23.1, NPM1P23, ODAM, B4GALNT1, SCG2, FEV, FABP5P15, PRPH, TLX2, UNC5B, TAGLN3, MAB21L2, TFAP2B, BEX1, SLC18A3, TUB, ZNF519P2, OR11J5P, L1CAM, HMX1, ADAM23, ADCY9, PRSS35, SMARCA1,
DPYSL4, MAGEA8, C1QBP, GOLGA8J, ATRN, E2F6P1, CTB-180A7.8, SI, EDNRA, KITLG, FOLH1, EIF4A1P5, HMGN2P3, AFDN, TMEM54, DDIT4, EFNA2, CHGA, ATP2A2, SRRM3, CLVS2, DHX37, ANK2, MEIOSIN, RP11-159J3.1

Transcription factor: ONECUT2 (one cut homeobox 2)
